# focal adhesion disassembly

Organism: Macaca mulatta
Source: Gene Ontology annotations
Aspect: biological process
Evidence codes: IEA electronic annotation

The disaggregation of a focal adhesion into its constituent components. A focal adhesion is a complex of intracellular signaling and structural proteins that provides a structural link between the internal actin cytoskeleton and the ECM, and also functions as a locus of signal transduction activity.

Genes annotated directly (1):
- PRICKLE1 (prickle planar cell polarity protein 1): involved in, IEA

Identifier: GO:0120181
Parent terms: is a cell-substrate junction disassembly
